ceh-48 (One cut domain family member) (part 3 of 4)
Caenorhabditis elegans, TF2DNA, genes with a predicted binding site upstream

Predicted targets, continued:
nars-2, ash-2, pigq-1, acs-1, Y42G9A.2, dnc-3, nhr-260, F14H3.14, cyp-33E1, oac-44, T05C1.5, rps-27, irld-21, nhx-2, srh-48, C30F12.5, srh-243, ave-1, C06A6.4, Y73F8A.33, uad-2, lin-9, ddx-23, F36H12.4, idpp-10,
mrp-2, C08F8.2, pigb-1, nas-27, Y59A8B.25, Y7A5A.6, B0563.7, F39H11.1, C46E10.8, Y43D4A.5, lmp-1, C31H1.2, C41G6.13, tspo-1, F26F4.2, acp-6, W05H7.1, abtm-1, bbs-8, T28A8.4, srx-41, sri-73, Y39A3A.4, C14C6.3, srt-31,
gpdh-2, dsc-4, C02F5.5, del-8, dsh-2, mrpl-39, ZK945.4, F26D11.1, Y44A6C.1, inf-1, C56C10.9, orai-1, adm-4, F56H9.8, slc-30A9, pqn-27, C35A5.3, clec-166, lips-17, bkip-1, spdl-1, F55G11.2, nhr-15, ZK218.7, F14D7.6,
Y46G5A.14, ztf-2, sams-4, Y73C8B.5, R05D7.7, lipl-8, lem-4, marb-1, cdr-6, K09E2.2, C15H11.13, F01D5.7, F41H10.3, K10G6.9, F19C7.2, nfx-1, cutl-25, T20B12.3, sars-1, otub-3, asg-2, nep-16, smg-5, eri-9, nhr-7,
fbxa-174, ZC416.2, spp-12, pugs-4, str-168, C24A8.6, Y18D10A.3, Y38E10A.2, dif-1, F47B8.5, C29F9.5, dpm-3, pitr-5, F55A12.6, Y71F9B.2, C49H3.12, mms-19, T28C6.11, oac-27, ints-1, sma-10, mtre-1, bub-1, T25B9.4, T02C1.2,
W02D9.4, mes-3, Y4C6A.4, rbm-25, fdgt-1, C27C12.1, Y54F10BM.20, nep-19, pigs-1, gtnt-35, C31G12.3, F53B2.1, Y55F3C.9, C08F8.15, srx-115, cnc-9, hmgs-1, spe-55, msp-81, T12C9.7, skr-2, C16C8.5, math-9, lec-8, hrde-4,
degl-1, Y57G11C.21, dpy-1, K01A2.9, F27C1.3, dnj-23, nabp-1, cpi-2, clec-33, ins-17, sru-12, spe-44, F18E3.10, pals-28, gtnt-42, R07B7.2, nhr-145, cfz-2, taf-11.2, lmd-3, cit-1.1, ZK1025.2, cutl-1, nsf-1, F28C10.1,
R09A8.1, srx-113, AC8.3, hex-2, F18G5.1, srw-6, Y113G7B.28, srg-19, H39E23.3, F55C12.6, ugt-67, Y59C2A.2, ceh-49, tre-3, ubxn-3, C02B10.4, spin-1, D2023.6, srh-70, amt-4, ZC395.11, F14B8.4, psa-3, F41D3.11, mgl-3,
W10C8.5, T11F9.21, W07B8.4, sth-1, C03A3.3, F13D12.8, scl-24, F18A1.1, met-1, zipt-9, F54E4.2, swm-1, rsp-4, C24D10.4, F48B9.8, npr-12, srh-61, bca-1, C24D10.9, cus-2, dsl-4, B0361.3, egl-26, samp-1, sec-16A.2,
C08H9.15, dcaf-13, C44C10.15, pmp-3, B0334.13, ttll-5, nhr-193, str-246, C15B12.3, T05E12.9, ZK816.1, K11D12.8, rsp-8, ZC196.4, R02F2.4, pnc-2, Y70C5A.3, K09D9.1, str-224, nhr-119, F37H8.2, wht-2, ZK1098.2, Y48G1BL.5, dlc-4,
F16G10.7, C46G7.5, C01B10.3, chpf-1, decr-1.3, ZC239.4, W02D7.8, F21F8.5, F35B3.7, Y50D7A.12, str-130, C18E9.9, Y37E11B.9, F18E9.8, T06G6.6, mam-3, clec-112, oac-34, F58B4.5, cest-15, srr-4, efl-1, acs-25, F56D2.8, nspg-6,
fbxa-115, bet-1, srz-43, F56H6.9, K05D4.9, hlh-32, F41H10.4, K02G10.15, ZK829.7, nhr-254, sdz-38, 21ur-15639, F17C8.9, sut-2, abhd-3.2, acr-18, math-31, egl-47, tin-13, T09A5.15, npp-13, twk-31, idha-1, F32H2.7, fbxa-182,
nuaf-6, ZC317.1, Y47H10A.4, T20B12.4, C43D7.8, map-2, ddb-1, smg-7, srt-22, ced-9, ZK353.2, C05D11.13, mec-5, col-152, glb-26, mes-1, tag-335, F18E3.13, gda-2, faxc-1, deps-1, F59E12.1, str-141, W08F4.10, F10D11.6,
nspg-9, rnp-9, ascc-1, pdhb-1, M117.4, pbs-5, T09A5.4, C01A2.6, F32A5.8, F32H5.1, ogr-2, F14E5.2, rpc-1, meic-1, Y57G11C.1131, K03D3.2, T08D2.8, sre-45, let-355, R10F2.6, fip-4, aagr-3, Y67D8C.1, sre-13, gsa-1,
sdz-4, rpc-2, srbc-9, tpra-1, srt-48, tbx-39, pro-3, F30A10.13, gadr-2, nhr-232, Y75B12A.2, vha-16, hpr-17, fem-3, srd-54, agef-1, C52E4.12, F59B10.2, scav-3, mans-2, dolk-1, C50F7.3, ZK856.14, tram-1, spg-7,
Y49E10.27, cyh-1, F25D1.3, eea-1, srlf-2, fis-1, C54D1.7, sri-69, tag-272, nhr-102, fbxb-74, oac-9, unc-38, wht-6, 21ur-14652, ncx-8, ZC196.1, cku-80, inx-9, F38A5.6, dock-11, nsph-2, 21ur-11429, F53E10.6, T01H3.2,
cox-11, C08E8.5, K03B8.4, acs-14, ZK688.4, enri-2, Y5F2A.3, R06F6.12, ift-74, ugt-19, C05D9.9, ears-1, K07E8.6, tars-1, C46F11.4, ttr-36, cut-4, dnsn-1, eif-2gamma, C50F4.1, dph-5, grl-28, T01D1.8, rsd-6, sup-17,
C54G4.3, lpr-6, tpan-1, sdz-36, srz-29, Y58A7A.3, T24B8.7, T24E12.12, osm-7, Y110A2AL.7, F59A1.16, T19D7.5, ufd-3, C07D10.1, C47A4.3, C06C6.6, Y59E9AR.8, Y82E9BR.17, gbas-1, inpp-5K, dbd-11, trap-4, uba-5, C05D9.3, srh-69,
K03D7.8, Y51A2D.21, Y49A3A.3, mtig-1, M05B5.1, Y116A8C.20, arx-2, K08C9.1, ZK993.2, F57C9.6, ZK546.4, hasp-2, F57H12.5, spo-11, acdh-1, asb-1, F59B2.9, B0250.18, wrk-1, ags-3, C44B7.5, mpz-4, F45G2.8, Y52B11A.3, skr-1,
F59A6.11, T22G5.3, str-146, acl-4, ate-1, C55B7.10, sru-2, math-39, C01B4.6, utp-14, pbs-6, Y110A7A.15, F58B3.6, rmd-5, nhr-126, F07E5.5, wrt-2, srh-78, Y13C8A.4, ncap-1, mrpl-49, dmd-10, tmie-1, ksr-2, zhp-4,
W09D6.4, ZK896.4, F59E11.6, aqp-6, alkb-7, C04F5.9, C03H5.4, B0222.11, lys-7, srw-87, prg-2, D1007.15, F43G6.10, csn-5, lys-2, ZK836.3, pfs-2, ensh-1, C44H9.6, Y102A11A.1, F54H12.2, zig-1, F54D1.6, K07E8.7, ifa-3,
R09H10.1, F14F9.6, mpc-1, let-23, pri-2, C29H12.2, Y105E8A.32, sra-21, str-108, C35E7.2, ZC434.3, fbxa-200, H10E21.5, sma-4, rol-3, F56D5.5, cutl-5, glc-1, asp-13, cyp-13A2, T20D4.8, paml-2, str-165, plg-1, cec-10,
C39F7.1, R10E8.6, tom-1, flp-25, srlf-10, unc-44, ZC317.7, igcm-1, vgln-1, C16E9.2, F52D2.12, apc-2, unc-103, spsb-1, B0035.21, gly-21, fbxc-3, F36H12.3, F08F8.7, pptr-2, math-48, pot-3, vet-6, isw-1, mup-4,
alh-6, H38K22.7, epg-5, amx-1, Y19D2B.2, C10G8.4, nkb-1, vha-18, F46C5.9, srb-6, josd-1, sbsp-1, F36H5.10, dhs-18, C50H11.17, usp-46, C50E10.1, T12A7.10, mboa-7, ethe-1, cyp-34A5, T25E12.6, acr-24, mat-3, eif-2Bbeta,
T04D1.2, oac-52, clec-217, ZK512.11, C38C10.3, fipr-15, C30A5.4, Y34D9A.8, ZC21.9, math-13, bath-5, fbxb-72, T19H12.12, mca-3, W06G6.12, epn-1, B0432.9, Y17G9B.4, rsp-7, F33G12.3, Y82E9BL.19, srg-46, F35F11.3, F58A4.6, ndua-13,
Y47G6A.21, cln-3.2, cgt-2, Y17D7B.4, H09G03.1, Y51A2A.12, gmn-1, fipr-26, C53A5.16, fbxa-102, cut-2, riok-3, nspb-11, srh-281, mksr-1, inx-19, Y73F8A.20, B0250.7, ZC581.2, gpa-11, B0212.3, F21F3.2, F57F4.1, madf-2, pash-1,
pat-9, sqv-5, vha-2, ZC581.3, C02D5.4, W08G11.3, K07A1.5, abu-10, srt-44, F22E5.9, dpy-27, K11E8.7, glna-2, ant-1.2, Y116A8A.4, F16F9.3, ret-1, str-240, F52G3.1, Y68A4A.10, C55A6.1, fbxb-116, K04G2.10, C07H6.2, srp-2,
T23B12.6, ZK662.5, T26H8.4, bre-1, Y39A1A.2, B0261.5, tmem-107, Y62E10A.20, str-112, fbxc-20, gtnt-46, K04F1.1, nhr-169, ncs-2, snpc-3.2, F44E2.9, Y47G6A.26, srh-271, pigo-1, C18A3.7, W04G5.10, B0218.5, gtnt-11, C45E1.5, oxa-1,
cyp-35A2, abts-4, K04F10.7, crt-1, dpy-23, cox-19, cla-1, F35D11.4, smu-1, ZK354.2, dop-6, mel-46, oac-16, ssu-2, F26D11.13, F14D2.19, numr-2, C07E3.8, tni-4, mys-1, C17D12.3, ctns-1, Y57G11C.33, C33B4.5, T28A11.16,
lonp-1, ksr-1, R04D3.2, srt-59, elb-1, Y52B11A.8, qdpr-1, srb-3, F02H6.6, epg-8, C01G10.14, col-45, dhs-14, F49C12.12, F33D11.2, D1007.3, C05B5.11, gei-6, Y23H5B.7, M176.4, ZK1010.5, C01F1.5, dpff-1, pfut-1, eat-2,
mnr-1, duo-2, smg-4, C25A1.15, ZC477.10, Y82E9BL.5, try-7, gpa-6, ins-23, Y62E10A.19, R10E11.6, Y50D7A.1, Y71G12B.10, C10E2.5, W04H10.5, D2005.1, prkl-1, D1044.5, sas-4, tiar-2, cogc-5, T05A8.2, F26F2.13, C50B6.3, cyn-2,
K09H11.9, Y51F10.4, cdc-48.3, sipa-1, srg-37, H10D18.5, bath-21, W09H1.1, rps-13, syx-7, pnk-4, rnf-121, fbxa-219, srh-200, fbxb-67, smoc-1, T24D5.5, dhhc-3, srbc-29, F32D8.13, ani-3, mig-5, szy-5, mrps-27, srv-16,
nuaf-1, glam-3, T06C10.3, F57C9.4, srv-26, C25A6.1, Y53F4B.62, acbp-6, C29G2.3, acs-21, T02G5.7, srw-136, phip-1, dot-1.1, pals-14, T23G11.4, fah-1, melo-1, dbd-2, E04F6.4, str-46, pad-2, fbxb-29, cogc-8, dnj-14,
gta-1, F44A6.4, math-33, C25A11.1, sdz-14, fipr-7, B0280.17, sec-62, nhx-5, srj-6, sad-1, T09D3.9, C36B7.6, ymel-1, F28H6.6, M28.2, C31E10.6, toca-1, C49G7.1, R160.3, cpna-5, thoc-7, Y43F8B.15, C32B5.13, air-2,
T09F5.2, tag-267, F19B10.6, R10E8.2, Y52E8A.1, vha-5, F15H9.1, F45E1.2, pqn-89, nhr-184, K08D8.11, EGAP2.1, mod-5, fkh-5, T15B7.8, F13D11.3, hum-8, acr-19, arle-14, sec-5, C36B1.6, T04A8.8, smap-1, vha-13, fbxa-178,
ZK697.14, puf-7, ZC239.3, Y75B8A.32, pcn-1, rod-1, C50H2.13, trd-1, sup-36, nhr-162, ndx-6, Y54G2A.48, ugt-50, rab-6.1, T05F1.4, iars-2, F14H12.17, F14D2.15, K04C1.5, ccch-1, Y105E8B.7, sfa-1, F23B2.7, R10D12.15, clh-3,
K11H12.3, fat-4, T16G1.9, rap-2, C05D9.4, Y19D10A.4, srh-74, idh-1, set-9, cdc-26, cyn-15, str-155, tass-1, rab-28, linc-121, scl-5, srj-25, fbxb-95, atg-16.2, C49C3.7, str-8, C25D7.10, rad-50, Y22D7AR.14, F17B5.8,
dsb-3, srd-34, H12I19.115, ned-8, F36D4.1, C39B5.5, Y6B3B.9, F28F5.4, F02E9.1, F26G1.10, bath-33, F17E5.2, K01A12.2, cah-6, teg-1, T06G6.3, C17A2.7, srz-102, Y54G11A.1, repo-1, qns-1, M03B6.4, tofu-5, tag-131, F39E9.14,
srh-19, Y27F2A.8, prmt-1, math-22, srh-209, nhr-91, chil-13, H06I04.5, nhr-268, cbs-1, Y1A5A.1, F53H2.3, D1022.4, bec-1, F37B12.3, ZK131.11, kbp-4, F59B1.2, F31F7.2, M199.8, F52C9.5, penr-1, hpa-1, hprt-1, T05A10.6,
zipt-2.3, F21F3.6, his-73, F23A7.4, zhp-1, osgn-1, R03H10.4, ZC412.10, best-26, srsx-17, npr-5, chst-1, let-363, fat-7, T05F1.11, B0250.5, sru-22, F27E5.9, Y66A7A.7, T09B4.7, T20D4.12, F49D11.10, C11E4.6, cpt-3, F59A2.2,
Y106G6E.4, F13D12.5, Y71H2B.4, Y43F8B.19, F10E9.3, lrch-1, H04M03.11, Y49A10A.2, lin-37, Y7A5A.3, C14B1.3, srh-147, F40E3.5, npr-7, F55E10.1, cpg-8, T22B2.5, rpb-4, Y48B6A.10, sra-30, B0563.10, F53F8.6, C55A6.3, frpr-4, clec-129,
K08C7.7, F01G10.5, F35A5.5, F35C5.3, ppm-2, klu-2, hpx-2, exoc-8, F28C10.3, srh-134, C54G4.7, taf-1, F58F9.9, T06E8.2, R144.12, irld-9, pes-23, rmd-1, T11F9.22, srd-36, F27D4.7, R02D5.10, seb-3, nssp-86, faah-1,
F40B5.2, C26B9.2, F35B12.10, F26A1.14, pacs-1, K02E7.7, srv-8, wee-1.3, K11D9.3, cyp-34A2, R03H10.5, hrpa-1, R02F11.2, Y67D8C.4, F08A7.1, Y73E7A.6, Y102A5C.40, taf-11.1, dld-1, ZC404.1, ncx-7, aip-1, Y59E9AR.7, gpd-1, C25H3.16,
C23H5.11, ipla-1, sru-13, gcy-13, nlp-68, srx-67, nid-1, cest-24, cutl-20, let-522, egg-2, uggt-1, chca-1, T10C6.7, C48E7.6, C14A6.12, C38C3.8, W02B12.16, R03G8.1, epg-4, R07C12.2, 21ur-10032, Y54E5A.5, trf-2, F29D10.2,
btb-12, R12B2.7, F49E8.6, C12D8.13, ZK1236.1, nssp-5, str-233, M57.1, fard-1, Y55F3BR.1, Y97E10AR.2, fipr-10, Y57A10A.14, D1054.1, srw-7, pipp-4P, Y76A2B.4, hrpc-1, C27B7.2, rcq-5, Y54G11A.17, fbxa-114, C14F11.4, K08C7.4, R02F2.5,
clc-5, lys-4, wrt-8, npp-14, fbxa-19, F21E9.2, Y7A5A.13, C04H4.1, nhr-206, R10E11.5, syx-2, gldi-4, C33F10.8, Y57G11C.5, C17G10.1, W02D9.2, srbc-25, bath-39, fbxa-74, Y54E5A.8, F38C2.4, B0410.1, K01D12.15, tbb-6, F52B11.5,
ZK1128.3, T08D2.6, skr-17, C15B12.1, cdc-6, C53D6.7, ubc-26, lpr-7, C36B7.5, srh-132, inx-15, pap-2, srh-50, Y54F10AR.2, C55B6.4, dop-4, H35B03.1, C10E2.1, pxmp-4, srx-111, C17E4.20, T09F5.20, str-138, F46C5.6, hsp-16.21,
F47B10.5, srx-119, C11D2.4, F40G9.14, T19B4.5, scav-5, scpl-3, slc-25A32, srj-10, C42D8.1, srg-55, pgk-1, F54G2.2, mpst-1, K04G11.1, ife-5, srxa-8, gtl-1, fln-1, pdi-3, K02D3.2, fbxa-28, del-5, D2030.11, wago-4,
pdcd-2, zipt-2.1, hsf-1, T23G4.2, ser-1, C03B1.13, cest-7, fbxb-75, pho-10, sdf-9, F44D12.16, enu-3.4, wago-2, ins-33, nuo-3, srsx-24, slcr-46.1, ztf-23, clec-211, mex-3, hpo-15, C45B11.9, Y52E8A.6, M79.2, erl-1,
T14B4.8, K06H7.2, E02H9.7, inx-14, mrps-12, nhr-115, fbxb-102, Y54G2A.15, C53D5.5, rpl-23, F32G8.3, C04E7.5, Y43F8C.11, F07G6.2, srt-9, nhr-269, Y20F4.8, T19C3.3, C54E4.4, dpy-21, Y47D3A.34, ZC190.8, str-143, F12D9.2, C04A11.1,
try-3, K12B6.8, K10F12.6, aptf-4, C47C12.2, mmcm-1, agt-2, H20J04.1, madf-6, Y37H2A.18, Y39B6A.13, Y71G12B.32, F30F8.9, nhr-45, Y64G10A.1, hlh-33, elk-2, phy-3, C04G6.6, far-4, ZK262.20, C50C3.5, K12B6.4, B0353.1, degl-2,
egl-23, sulp-1, ttr-59, F20C5.5, sld-5, Y46H3D.1, vha-14, misc-1, tsp-19, par-4, gen-1, C47E12.12, dnj-27, F42G4.6, C30E1.8, ZK596.2, lido-9, npp-2, swt-1, nlp-26, K03H1.13, T20D4.10, flp-14, F59B2.8, asp-2,
T12A7.2, Y11D7A.19, lips-11, srx-89, pho-8, C17H12.6, F35D11.1, fbxb-80, gtf-2H3, T28A8.6, ipmk-1, Y46E12BR.1, golg-2, glb-5, rab-8, fbxa-103, set-12, smut-1, T07F8.1, F36D3.5, F44E5.2, fbxb-30, ulp-5, fipr-29, pho-6,
ari-1.1, T10G3.3, F53H4.2, H23L24.1, F14D7.14, F01G4.4, clc-17, eif-3.K, pals-39, F53H1.3, mcm-6, F35H8.4, Y43F8B.11, attf-6, lgc-31, Y37D8A.6, pqm-96, chil-22, ceh-23, npr-19, nsph-3.2, T20D4.13, R11.4, C41A3.2, srv-9,
Y38H6C.9, srt-32, M199.7, hot-1, fbxb-103, Y22D7AR.3, gst-27, cls-2, leo-1, Y57A10A.29, nca-2, him-18, ucr-2.1, C12D8.9, tcab-1, F26G1.1, Y49G5A.1, cyp-33C5, clec-157, T04B8.1, R155.4, ZK856.7, pad-1, F46A8.7, C16C10.1,
let-721, Y57G7A.5, anat-1, F59B1.4, Y67D8C.2, F32D8.8, B0205.9, fkb-4, C01B10.9, D2030.3, F47F2.1, EEED8.12, erp-44.1, F54B11.11, nssp-36, uaf-1, F40G12.4, H20E11.2, C15F1.2, F36H12.10, rga-5, C30G7.4, nspe-2, C25A1.16, dnj-2,
srw-12, bir-1, C34F11.1, ZK616.2, eif-3.F, cTel55X.1, casc-3, srxa-6, Y57A10A.7, Y39B6A.5, col-95, M05D6.1, C50E3.9, T13F2.2, flp-21, F14B6.2, F35C11.3, K07A12.5, Y6G8.8, C06B3.7, paqr-3, col-157, Y53G8B.2, flp-33, srh-51,
dph-3, ant-1.1, Y22D7AL.1, K04C2.7, Y40C7B.3, irld-38, trx-2, his-20, ruvb-2, F21A9.1, chs-1, ttr-52, srt-73, rfc-2, rab-39, F58E1.13, fli-1, nas-3, Y57A10C.1, Y17D7C.6, rab-1, srw-138, acl-9, lgmn-1, mat-1,
pgm-2, lmd-2, ZK524.4, W06E11.1, C34C12.6, F38A6.5, F33E2.7, F22E5.20, C35E7.4, fbxb-87, C46H3.2, klp-10, srbc-12, C06A1.3, lrr-1, R13A5.15, C14A4.13, W01A11.7, abhd-14, F31D4.2, gtnt-4, E02C12.11, spp-5, F58F9.3, xpo-3,
C03C10.7, lgc-30, T22D1.3, unc-112, Y59E9AL.36, otub-4, ZK218.3, let-504, ant-1.4, srbc-33, clec-56, zig-8, Y106G6H.13, T05G5.4, col-53, F55A12.2, M176.11, rpt-4, Y66C5A.1, srx-96, gpr-2, sru-29, Y41D4B.11, lips-8, F42H11.1,
paf-2, zim-3, W10C8.3, Y51A2B.2, F26B1.8, srw-91, acs-16, Y39E4B.11, arrd-12, par-3, M01G12.2, nas-32, F13E9.16, alh-9, F20G2.1, kin-29, F10G2.4, C46G7.2, umps-1, C26E1.1, usp-50, tbx-32, srh-77, T07H3.10, T22H2.4,
mfsd-10, srz-99, F30F8.10, srj-29, bus-10, F35A5.2, ufl-1, F22E5.12, F13E9.5, kin-23, R05G9.3, cpz-2, srx-63, C38D9.13, frpr-8, sulp-7, T22A3.6, ife-4, AC8.11, Y116A8C.9, F09A5.2, D1046.16, C25F9.8, ceh-30, R11E3.2,
srsx-16, chw-1, B0285.6, Y48G8AL.15, gly-17, lotr-1, K08C9.2, Y42A5A.1, C54C8.12, C34F6.7, B0546.4, R03H10.6, snx-27, W09G3.6, T10B5.7, znf-207, Y17D7C.1, F53A9.3, ehs-1, F38A1.6, T26F2.1, clec-169, D1046.2, hcp-4, Y41D4B.1,
W01G7.4, gldi-2, cup-4, parn-1, msp-33, nhr-64, sri-20, odc-1, fbxa-59, gtnt-21, str-236, clec-65, C13A2.7, trcs-1, T14G12.6, str-140, scl-18, T08D10.5, F02D8.4, spt-5, F53C3.11, F54A3.6, F16H6.10, H10E21.1, unc-86,
grl-4, Y48C3A.20, C49A9.2, zhp-3, heh-1, F01F1.3, Y81G3A.6, Y106G6D.2, K07F5.7, F42C5.6, cyp-33C7, ZK380.5, C46H11.2, R08F11.4, srh-95, dod-20, clc-26, psr-1, R05H5.7, T05E7.1, F02C9.2, Y71G12B.23, sra-37, popl-7, shw-1,
clec-202, F38B7.10, 21ur-13395, D2096.11, mgl-1, C47A4.5, R193.2, M02F4.3, W06G6.17, Y5H2A.1, F10A3.16, pals-37, C03A7.13, mct-4, tebp-1, eor-2, asp-12, mlk-1, Y111B2A.1, eva-1, prk-1, nhr-245, srbc-14, plpp-1.3, W08F4.7,
pbrm-1, cyp-33D3, C36B7.2, ifbp-1, xbx-4, rgs-10, Y38F2AR.10, copg-1, M28.4, R151.8, ssp-35, C56A3.4, T01G1.4, Y51H7C.13, F44E7.5, K03H9.1, M05D6.8, F22B3.10, srh-190, btb-10, F16G10.11, pole-3, tsp-4, C42D4.18, T04H1.5,
unc-80, rpl-5, Y67A10A.11, F41C6.2, cdh-12, hot-2, C04A2.15, uggt-2, abt-2, C08E8.4, dab-1, Y60A3A.16, glna-3, srbc-45, Y39C12A.9, F59A1.12, nhr-275, Y66D12A.10, math-3, srf-3, gex-4, F56C3.4, ZK666.4, Y57G11C.7, cki-2,
Y51H7C.9, C06C3.4, EEED8.15, vha-20, nol-53, rab-10, K07A3.3, gst-22, sre-51, K07H8.11, Y57E12AL.6, Y71F9AL.11, rpl-39, F41D9.2, prdx-6, txt-11, nhr-140, ahsa-1, nrd-1, C06B8.7, F46G11.6, C16E9.1, linc-29, prp-31, twk-5,
srab-4, C03A7.12, prx-19, K12H4.7, sru-16, clec-45, smo-1, T12D8.5, cutl-29, Y18H1A.15, W01B11.1, H14E04.2, nop-1, C47F8.1, Y18H1A.11, abts-3, F56A11.5, srbc-10, rnp-7, icl-1, hsp-12.3, egg-3, capg-2, acin-1, grl-5,
ver-3, C54E10.6, fpn-1.2, srm-1, cpg-20, Y46G5A.28, maco-1, hot-3, nhr-107, ZC395.5, C31B8.1, mog-3, clec-247, R07E3.7, fln-2, chn-1, madf-4, cni-1, anmt-2, clec-182, M04D8.5, str-41, C06E1.7, unc-32, M199.134,
oat-1, ZK1053.6, C33D9.13, egl-5, pas-4, flp-6, gcn-1, npr-24, srx-12, W06A11.1, ugt-58, T09B4.4, C48B4.7, kin-5, T05C12.15, nlp-55, pink-1, nhr-233, C09E9.1, Y47D3A.13, ppm-1.D, miro-2, Y70C5A.2, hda-11, odr-2,
F10G7.12, ZK637.4, him-19, D1007.8, sup-10, pdzd-8, D2092.4, chil-27, T01H3.3, plk-2, srx-48, W03F9.2, srg-21, Y61A9LA.4, pgap-3, pcs-1, F35H12.7, F23C8.1, rde-11, Y55B1AR.2, C25E10.5, K04E7.1, moc-6, slc-17.3, Y41E3.8,
F40H3.6, sgo-1, irld-49, nduf-6, syf-3, F44E2.4, ugt-25, F54D10.7, ZC132.3, D1054.8, fbxa-25, srd-49, trip-4, F13G3.7, B0244.5, R08A2.5, F26F4.6, C49H3.3, nipi-4, smi-1, lips-7, unc-22, nduc-2, B0564.6, ran-5,
Y54G11A.3, asm-1, T22F3.7, Y82E9BR.5, C01G10.10, dgn-2, tbca-1, srh-287, srj-40, fbxa-38, C42C1.12, ndx-8, sut-6, F26D2.10, cmtr-2, F13A2.2, C17F3.1, F53F4.15, cld-1, str-115, R11H6.2, R03G8.4, clec-107, ccch-2, ckb-1,
Y61A9LA.3, T04A8.18, nspe-3, T04F8.2, F47B7.6, fubl-1, miga-1, C45B11.2, ppfr-4, rpb-9, cct-3, twk-34, angl-1, C49C3.8, zim-2, C24H12.2, ZK1127.3, W02A2.9, str-113, C08G5.7, C35A5.10, C07G3.10, acox-1.4, Y110A2AL.4, clec-109,
clec-96, lfe-2, K02E10.5, Y45F10B.8, plx-1, F15A4.5, spd-1, nhr-31, nlp-30, scl-2, ZK1307.2, Y59A8B.12, C30G7.3, F42F12.4, Y56A3A.33, Y110A7A.21, idhg-2, drd-5, clec-82, F58F6.6, wdr-5.1, nud-1, C25A8.1, vbh-1, ZC84.1,
F26A3.1, gldr-2, Y45F10D.16, BE10.3, T04B8.2, mapk-15, F55A4.4, xrep-4, his-52, F26F4.5, nhr-123, Y39B6A.29, Y71A12B.3, emc-2, F27D4.8, srh-39, H35N09.2, sri-63, F46A8.5, ttr-21, gpn-1, C37C3.12, H17B01.2, Y39A3B.1, T05H10.8,
rpap-2, Y73B3A.10, Y45G5AM.5, Y57G7A.11, W05F2.4, let-765, T05D4.5, ubc-3, R12C12.7, C45B2.3, R31.2, srsx-7, E02H9.1, Y105C5A.26, sfxn-1.1, rnh-1.2, phat-1, F13A2.4, Y106G6A.4, K12H6.4, gei-17, skr-18, gly-13, R74.2, dpy-22,
ZK849.1, F13B9.2, Y46G5A.23, cth-1, Y17G7B.3, Y116A8C.43, F26F4.8, alg-2, npr-1, dnj-21, Y54G2A.72, gars-1, comt-2, nstp-4, Y55F3C.10, sri-77, F37H8.7, T12G3.2, ZC239.13, K03B8.11, F49E10.4, R10D12.6, his-19, Y4C6B.1, F16C3.4,
R07B1.5, F59C6.18, nos-3, slc-28.1, F53A2.9, sri-42, acr-5, T13C5.2, smex-1, acox-1.1, nemp-1, best-17, str-28, mzt-1, pmp-2, acs-23, rnp-6, sre-19, nhr-8, strt-7, C24H12.10, btb-19, eif-6, F13B6.2, pho-11,
puf-5, vars-1, C18H7.12, Y39F10A.3, D1014.4, slrp-1, T10G3.8, srh-195, moc-3, cyp-29A4, nhr-111, gfat-1, nhr-122, magi-1, cyp-33C2, pzls-1, let-653, lsm-6, mfb-1, str-93, clec-37, gob-1, nhr-106, pgm-3, sorf-1,
M04D8.4, drh-3, C01B10.7, C25D7.16, C55A1.4, vps-50, nfya-1, F11C1.1, pdha-1, Y73F8A.1159, T28A11.20, lgc-11, fkb-6, vps-72, brf-1, K10G4.5, mxt-1, F47B3.7, F13H6.4, Y44A6D.3, flr-4, cyp-13B1, R160.2, lpr-1, K10C9.9,
idpa-2, W03A5.4, vha-19, K10D6.3, T16G12.8, W04A8.9, spp-24, rgr-1, F43C1.5, nduf-5, pqn-80, srw-3, C54F6.6, T10F2.2, M01E11.1, Y71G12B.30, F26F2.1, txt-18, spl-1, ZK1290.13, H39E23.2, Y43F8B.28, ZK353.10, R07B7.6, C01G5.4,
prpf-4, F16H6.3, exl-1, F49C5.5, wdr-83, ZK930.6, fbxa-170, spig-14, Y17D7B.2, skat-1, gst-19, F28B1.3, tbcb-1, ZC513.14, lbp-9, T25B9.1, alh-3, cest-35.1, abu-5, pqn-29, clec-232, M162.7, fpn-1.3, nep-5, K01F9.2,
dhc-4, W08E12.7, Y39B6A.3, ZK813.6, vav-1, dss-1, ced-13, try-1, T06D4.6, pkn-1, D2045.5, cya-1, mib-1, F20B6.7, C06G4.6, tat-3, prdx-3, B0464.6, R11G11.3, B0564.9, F54A3.5, zen-4, atp-1, oac-29, VC5.1,
B0280.9, Y61A9LA.12, swp-1, C50H2.7, T10C6.16, col-39, C24F3.2, F33A8.4, osm-12, fkb-3, sri-66, ZC404.2, F53C3.4, srg-23, srw-145, C46H11.6, gly-1, srj-9, dyf-18, kel-8, K11D2.4, C45G9.8, C47D12.4, tag-275, prhg-1,
Y43C5B.3, srx-97, F14D2.8, F46F11.7, numr-1, K01A6.7, R11A5.6, mab-31, gop-1, sri-78, ZK1010.2, T08G11.2, ark-1, lmp-2, C13C4.6, F47B3.4, slfl-5, kvs-1, nadk-2, acl-14, rsr-1, B0416.11, C14E2.4, F41G3.20, Y49G5B.1,
alh-4, C30A5.10, C36E8.4, faah-3, fbxc-55, gtnt-14, T28F2.1, F14H3.3, clec-257, agmo-1, C39D10.5, F57B9.1, F09C6.3, F58A6.5, F08G12.3, F25B5.3, C18G1.1, Y73F4A.3, pqn-41, latd-1, K10B2.4, gtnt-25, R11A8.1, Y70C5A.4, arcp-1,
mctp-1, dhrs-4, ZK1307.3, bath-23, C16C10.8, ncx-2, nspg-8, C33D3.5, unc-11, C03G5.14, srxa-10, mif-3, F47B3.6, C47E8.11, F13A2.5, F31E3.12, glp-1, cpf-2, fic-1, wdfy-2, C06A5.3, stha-3, srh-71, H04D03.4, rps-3A,
Y38H6C.15, srd-2, C56G3.2, ets-7, sacm-1L, K08D10.14, Y43D4A.3, gur-5, ZC262.4, unc-83, meg-1, T13G4.7, polh-1, snx-3, K07F5.16, F40F8.3, clec-35, vglu-2, C54G4.5, C24H12.12, T04A6.1, btb-13, F53H4.6, irld-45, idpc-4,
clec-153, mdmh-35, klp-4, T21B10.4, pqn-63, irld-27, eef-1G, F46A8.4, pid-2, fbxa-9, abts-2, dnj-7, fbxa-30, ego-1, elo-4, W09C3.2, pvf-1, srh-130, sor-3, Y59A8B.24, cup-16, B0554.2, Y47G6A.5, sdz-31, rps-18,
ttr-50, dmd-3, C17F4.2, C36E6.8, ZK809.9, ccdc-47, F40E12.2, npr-21, F56A8.9, ttx-3, C08F8.9, col-149, let-754, mec-7, sru-21, Y54E2A.9, jkk-1, perm-4, fbxb-25, oac-43, fbxb-104, hif-1, ung-1, fbxb-54, B0416.10,
C23G10.2, D1037.1, ZK218.11, npr-23, C26B9.5, mek-1, C17F4.8, tag-196, F59H6.3, C15A11.4, yif-1, srn-1, mei-1, K02H11.9, srsx-25, Y73F4A.2, ZK632.2, col-33, C07G3.8, Y59A8B.19, T02H6.6, Y45F3A.1, T18D3.9, C50C3.19, msp-45,
blos-2, C29E4.12, hot-5, F27C1.2, nlp-33, fos-1, M03C11.9, ptr-1, F39E9.7, F28A10.8, R08C7.5, F27B3.8, srx-6, F30A10.3, B0554.7, ZK470.4, lpd-7, ocr-2, Y49F6C.8, ptr-6, npp-7, psme-3, Y17G7B.18, thoc-1, T05B4.4,
fau-1, C49A9.6, F11C1.9, nath-10, srw-32, trmt-10C.2, D2096.7, Y47G6A.3, mom-2, W03F8.6, thum-3, npax-3, soc-3, sqd-1, F44F1.4, T13C5.6, srw-132, acl-2, Y116A8C.23, rps-10, jmjd-1.2, ceh-58, C32H11.4, gyf-1, pwp-1,
F44E7.7, rpl-21, K03A1.4, F59E11.5, nssp-28, T12A7.9, ddo-2, old-2, K02F3.2, cyp-25A6, prx-11, fbxb-40, gadr-5, lin-22, C33F10.12, Y18D10A.23, cec-8, sul-2, sre-31, hnd-1, eif-2beta, C53H9.3, clec-29, C05B5.2, Y41C4A.22,
snpc-3.3, lst-6, madf-5, dpy-9, sre-29, F49C12.6, brap-2, C32H11.3, rad-54.B, xnd-1, ergi-2, R11G1.7, CD4.1, F47H4.2, ntl-2.1, Y45G12C.1, C27D6.11, str-150, F58A6.9, W07G4.5, Y53F4B.5, sahd-1, cnk-1, ndua-12, F54F7.6,
fbxa-189, T24E12.10, rotr-1, srt-38, hgo-1, pugs-8, T06E4.7, F23F1.2, gcsh-1, egrh-3, T28F3.9, Y43F8B.23, C41C4.9, cest-35.2, lgc-24, R166.3, C05C8.5, F25G6.8, gly-6, ttr-9, ZK354.3, ntp-1, srw-65, rpl-11.1, T19C4.24,
doxa-1, lbp-4, ZK105.11, vps-20, C50B6.7, ZK1290.11, daf-41, dph-7, srsx-5, F07B7.1, F09E5.3, Y69E1A.4, ugt-66, lpd-3, kmo-2, C06E7.88, F35A5.8, tag-340, crh-1, pnpt-1, C03E10.1, dod-3, tim-1, T04B8.5, F13B12.2,
K11H12.9, cee-1, ugt-8, kel-1, fbxl-4, nhr-71, faxc-2, C25E10.16, cat-2, atz-1, C28D4.10, pghm-1, mpst-2, clec-144, dmsr-15, dyc-1, rft-1, pud-3, pabp-2, fbxa-106, cyp-44A1, T27F6.1, F39H12.1, R193.3, spcs-2,
clec-97, F57A8.1, spt-4, T21E8.4, W01C9.1, sec-8, C35D10.12, C05E11.6, cogc-3, klo-2, edg-1, M70.5, cel-1, tnt-2, bgnt-1.7, mak-2, C49F5.6, W04D12.1, Y48G1C.12, ZK593.3, hacl-1, fkb-7, F09G2.1, basl-1, gtap-1,
Y75B8A.6, lin-61, srw-57, Y10G11A.1, F58B3.4, nemt-1, F07C3.9, exos-7, spp-1, col-103, ints-13, mac-1, ZK1053.2, F33H2.3, Y39G10AR.16, K06B4.4, D2045.7, srz-101, T24C4.2, daf-25, pcyt-2.2, Y106G6D.1, wapl-1, sra-26, gfi-3,
C28D4.4, C32D5.4, K01A11.1, ZK1053.4, F14D7.3, rom-3, T23F4.1, lem-2, C13B7.6, nhr-246, nssp-15, C01G10.15, Y69H2.10, best-11, M153.3, oac-48, col-9, kin-31, unc-24, F36A2.14, par-5, irg-5, R05H5.4, nol-6, srh-235,
pgp-12, cls-1, sek-4, aat-3, F09G8.7, F37C4.6, Y47D9A.1, sdc-3, B0432.10, sri-51, T03D3.5, unc-16, C08A9.3, math-29, egl-9, C05D9.7, spex-1, set-31, T02H6.10, btb-3, srg-47, lam-2, Y56A3A.2, cest-6, lhgd-1,
clec-63, tmem-189, T09B4.2, dnj-25, C16A3.2, M02B1.4, Y25C1A.7, zipt-7.1, col-171, M04D5.1, Y55B1AR.3, elli-1, srrt-1, clec-110, grh-1, srlf-19, R02F2.7, K03H1.11, F55A4.3, scrm-2, rpl-23A.2, F54A3.2, ant-1.3, dlc-2, gab-1,
ceh-7, gpcp-1, F14D7.18, C25G4.2, D1025.10, T26C5.3, Y71H2B.8, fipr-28, hat-1, imb-1, srh-268, fbxa-155, nphp-1, gos-28, W09G12.7, clec-253, srbc-23, T02H6.9, trk-1, taf-12, F35E8.4, srh-98, Y61B8A.6, aat-5, hrpk-2,
xbx-9, ZC518.4, ZK228.4, mmad-1, dlst-1, Y48G1BM.6, arrd-3, ppfr-2, clec-233, C55C3.6, F47F6.4, Y92H12BM.1, cTel3X.1, Y71F9AL.6, T26E3.4, bcl-11, W03A5.2, mrps-18C, C50E3.15, rpl-23A.1, F53A3.1, hyls-1, ZK1307.1, Y48A6B.3, C52G5.2,
T22F3.2, F36A2.3, pgap-2, btb-14, C04B4.5, hlh-2, C16B8.3, fbxb-60, srbc-75, Y113G7B.27, R10E8.1, Y47G6A.32, sru-19, T11B7.1, C18H7.14, Y4C6A.3, srh-219, T10B9.14, AC8.4, natc-3, lias-1, F38C2.7, C17H11.2, rpl-13, col-153,
col-181, arrd-19, pign-1, pals-31, nhr-120, F54F2.9, mbtr-1, clec-199, exoc-7, E_BE45912.2, Y71F9B.14, clec-168, act-1, B0205.4, tpi-1, rps-5, W09G3.8, mrpl-30, srh-44, F37C4.4, C14A6.7, fipr-16, srh-278, F48C1.6, lin-25,
ani-1, srz-82, T07D3.5, aptf-3, Y62H9A.8, cmt-1, F07C6.6, B0205.8, K08F9.1, era-1, nlp-60, rilp-1, iff-2, tub-1, K08D8.2, gldi-6, F36H9.5, ttr-25, rif-1.2, D2096.13, W09G12.6, cks-1, R53.4, ttr-26, T14G8.4
